Organism: Bos taurus
Source: Gene Ontology annotations
Aspect: molecular function
Evidence codes: IBA biological aspect of ancestor; IEA electronic annotation; ISS sequence or structural similarity

Genes annotated directly (4):
- NASP (nuclear autoantigenic sperm protein): enables, ISS
- APLF (aprataxin and PNKP like factor): enables, ISS
- ASF1B: enables, ISS; IEA
- VPS72 (vacuolar protein sorting 72 homolog): enables, ISS; IBA; IEA

Genes annotated directly: enables, IEA (6):
- ASF1A
- IPO9 (importin 9)
- JDP2 (Jun dimerization protein 2)
- PRDM12 (PR/SET domain 12)
- PTMA (prothymosin alpha)
- SPTY2D1 (SPT2 chromatin protein domain containing 1)

Further genes annotated to more specific terms (4):
- CHAF1A (chromatin assembly factor 1 subunit A)
- DAXX (death domain associated protein)
- HIRIP3 (HIRA interacting protein 3)
- SUPT16H (SPT16 homolog, facilitates chromatin remodeling subunit)

GO term: histone chaperone activity
Binding to and carrying a histone or a histone complex to unload or deposit it as a nucleosome. The histone can be newly synthesized or result from nucleosome disassembly (either spontaneously, or by a histone chaperone).
Identifier: GO:0140713
Synonyms: histone carrier activity
Parent terms: is a protein carrier activity
Child terms with annotated genes: H3-H4 histone complex chaperone activity (2); H2A-H2B histone complex chaperone activity (2); ATP-dependent histone chaperone activity (1)
